Organism: Homo sapiens
Source: Harmonizome dataset Phosphosite Textmining Biological Term Annotations
Set type: biological term
Association: protein-biological term associations by occurrence of biological term in abstracts of publications describing phosphosite on protein
Measurement: association by text-mining

Genes (491):
ABCA1, ABL1, ACACA, ACACB, ACLY, ACO1, ACTN1, ADAM17, ADD1, ADRB2, AJUBA, AKT1, ALK, ALOX5, AMBRA1, ANXA2, AP2B1, APC, APIP, APLF, AQP2, AR, ARHGAP35, ARHGEF2, ARRB1,
ATF2, ATF4, ATM, ATP1A1, ATP5F1B, AURKA, AURKB, AURKC, BAD, BAK1, BAZ1B, BCAR1, BCL10, BCL2, BCL2L11, BCR, BMAL1, BMI1, BORA, BRAF, BRCA1, BRSK2, BTK, BUB1B, CACNB2,
CACYBP, CALD1, CALM1, CAMK2A, CAMK2D, CAMKK2, CANX, CAV1, CAV2, CBL, CBLB, CBX3, CCDC6, CCDC88A, CCKAR, CCND2, CCND3, CCNE1, CCR7, CCT2, CD19, CD247, CD28, CD79A, CDCA8,
CDH5, CDK1, CDK16, CDK4, CDK5, CDK5R1, CDK6, CDKL5, CDKN1A, CDKN1B, CDKN1C, CEACAM1, CEACAM3, CEBPA, CEBPB, CELF1, CENPA, CFL1, CHEK1, CHEK2, CHUK, CIITA, CLSPN, CNN3, CREB1,
CREBBP, CRHR1, CSF1R, CSF2RB, CSF3R, CSNK2B, CTNNB1, CTTN, CXCR4, DAPK1, DAPP1, DCC, DCLRE1C, DCX, DLG1, DLG4, DNM1L, DNM2, DPYSL2, DRD1, DYNLT1, E2F1, EEF1D, EEF2, EGFR,
EIF2AK2, EIF2S1, EIF4E, EIF4EBP1, EIF4G1, EIF6, ELAVL1, ELK1, EP300, EPHB2, EPOR, EPS8, ERN1, ESR1, ESR2, EZH2, EZR, F2R, FANCD2, FANCG, FBXO4, FES, FGD1, FLNA, FLT1,
FMR1, FOS, FOXM1, FOXO1, FOXO3, FOXO4, FOXO6, FOXP3, FSHR, FYN, GAB2, GATA4, GCH1, GCK, GCM1, GJA1, GJA4, GNAZ, GRB7, GRIA1, GRIA2, GRIN2A, GRIN2B, GRK2, GRM7,
GSK3A, GSK3B, GYS1, H2AX, H3C1, HDAC4, HIF1A, HNF4A, HPSE, HRH1, HSF1, HSP90AA1, HSPB6, HTR1B, ICAM3, IFIH1, IGF1R, IKBKB, IL4R, IL6ST, INCENP, INSR, IRAK1, IRAK1BP1, IRF3,
IRS1, IRS2, ITGB1, ITGB4, JAK1, JAK2, JUN, JUND, KALRN, KCNB1, KCND2, KDR, KHDRBS1, KHSRP, KIT, KLRF1, KRAS, L1CAM, LAT, LCP2, LEPR, LGALS3, LIMK1, LIPE, LPCAT1,
LTB4R, LY9, LYN, MAFA, MAP2K2, MAP3K2, MAP3K3, MAP3K7, MAP4K1, MAP9, MAPK1, MAPK10, MAPK14, MAPK3, MAPK4, MAPK7, MAPK8, MAPK9, MAPKAPK2, MAPRE2, MAPT, MAVS, MAX, MBD4, MC1R,
MC2R, MC4R, MCC, MDC1, MDM2, MDM4, MET, MITF, MMP14, MPZ, MSN, MTOR, MTSS1, MUSK, MYC, MYF5, MYL12B, MYL9, NANOG, NBN, NCF1, NDC80, NDEL1, NDRG1, NEDD4L,
NEFM, NEU3, NEUROD1, NEUROG2, NF2, NFE2, NFE2L2, NFKB1, NFKBIA, NFKBIB, NGEF, NHERF1, NME1, NOS1, NOS3, NOX4, NPHS1, NPM1, NR1H3, NR1H4, NR1I2, NR3C1, NR5A1, NSF, NTRK1,
NTRK2, NUMB, NUP153, NUP50, OCLN, OPRD1, OPRL1, OPRM1, OPTN, P2RY2, PAG1, PAK1, PARD3, PARP1, PDCD10, PDE4D, PDGFRA, PDGFRB, PDPK1, PDX1, PFN2, PGR, PIK3AP1, PIK3R1, PIP5K1C,
PITPNB, PLA2G4A, PLAU, PLCB3, PLCG1, PLCG2, PLD2, PLEKHG5, PLIN1, PLN, PLSCR1, PNPLA2, PNPT1, POLM, PPARA, PPARG, PPP1R12A, PPP1R14A, PPP1R1A, PPP1R1B, PPP1R9A, PPP2CA, PREX1, PRKAA1, PRKAA2,
PRKACA, PRKCD, PRKCE, PRKCQ, PRKCZ, PRKDC, PRLR, PSEN1, PSMA7, PSMC5, PTH1R, PTK2, PTK2B, PTPN1, PTPN11, PTPRA, PTPRR, PXN, RACGAP1, RACK1, RAD51, RAD9A, RAF1, RAP1GAP, RAPGEF2,
RARA, RASGRP3, RB1, RDX, REL, RELA, RELB, RET, RHOA, RIGI, RIPK2, ROBO1, RPA2, RPS6, RPS6KA1, RPS6KA3, RPS6KA4, RPS6KA5, RPS6KB1, RPTOR, RUNX1, RXRA, RYR2, SCG5, SDC4,
SGK1, SHC1, SIAH2, SIRPA, SLC12A3, SLC6A12, SLC6A3, SLN, SMAD1, SMAD5, SMAD9, SMARCC2, SMC1A, SMURF1, SNAP23, SNAP25, SNAPIN, SNCA, SPI1, SPRY2, SRC, STAR, STAT1, STAT2, STAT3,
STAT4, STAT5A, STAT5B, STAT6, STIM1, STK11, STK38, STK39, STMN1, STXBP3, STYK1, SYK, SYN1, SYP, SYT12, TBC1D4, TBK1, TBXA2R, TCEAL1, TCF3, TERF2, TEX14, TGFBR1, TGFBR2, THOC5,
TIAM1, TIRAP, TJP1, TK1, TLK1, TLR3, TLR4, TLX1, TNIP1, TP53, TP53BP1, TP63, TRAF3IP2, TRIM28, TRIO, TRPM4, TRPV5, TSC1, TSC2, TUBB, TUBG1, TWIST1, USF1, VASP, VAV1,
VCL, VCP, VIM, WAS, WASF1, WASL, WBP2, WNK4, WWC1, XRCC4, YAP1, YWHAZ, ZAP70, ZBED3, ZC3HC1, ZFP36L1

Gene set: impaired
